pantoate-beta-alanine ligase activity
Arabidopsis thaliana, Gene Ontology annotations

Catalysis of the reaction: ATP + (R)-pantoate + beta-alanine = AMP + diphosphate + (R)-pantothenate.

Identifier: GO:0004592
Parent terms: is a acid-amino acid ligase activity
Aspect: molecular function
Evidence codes: IBA biological aspect of ancestor; IDA direct assay; IEA electronic annotation

Genes annotated directly (1):
- PANC (pantoate-beta-alanine ligase): enables, IDA PMID:17040917; IEA; IBA
